# serine 3-dehydrogenase activity

Organism: Escherichia coli K-12
Source: Gene Ontology annotations
Aspect: molecular function
Evidence codes: IDA direct assay; IEA electronic annotation

Catalysis of the reaction: L-serine + NADP+ = L-alpha-formylglycine + 2 H+ + NADPH.

Genes annotated directly (1):
- ydfG (3-hydroxy acid dehydrogenase YdfG): enables, IDA PMID:12535615; IEA

Identifier: GO:0031132
Parent terms: is a oxidoreductase activity, acting on the CH-OH group of donors, NAD or NADP as acceptor
